Organism: Homo sapiens
Source: GenCC gene-disease validity submissions

Genes (1):
- GABRB3 (gamma-aminobutyric acid type A receptor subunit beta3): limited (unknown, Labcorp Genetics (formerly Invitae)) PMID:16835263 PMID:18514161; definitive (autosomal dominant, G2P) PMID:18514161 PMID:23934111

Disease: epilepsy, childhood absence, susceptibility to, 5
Identifier: MONDO:0012843
